Organism: Homo sapiens
Source: DISEASES (Jensen lab), knowledge channel; confidence from 1 to 5

Genes annotated directly (3):
- COMT (catechol-O-methyltransferase): confidence 5, MedlinePlus
- ABCB7 (ATP binding cassette subfamily B member 7): confidence 5, MedlinePlus
- TBX1 (T-box transcription factor 1): confidence 5, MedlinePlus

Term: DiGeorge syndrome
A syndrome that has material basis in a large deletion of the chromosome 22q11.2 region which includes the DGS gene needed for development of the thymus and related glands with subsequent lack of T-cell production.
Identifier: DOID:11198
Synonyms: 22q11.2 deletion syndrome; 22q11.2DS; autosomal dominant Opitz G Bbb syndrome; chromosome 22q11.2 deletion syndrome; DGS; DiGeorge's syndrome
Parent terms: is a autosomal dominant disease; is a 22q11 Deletion Syndrome
Child terms with annotated genes: chromosome 22q11.2 microduplication syndrome (1)
